Phenotype: FYPO:0008421
Species: Schizosaccharomyces pombe
Database: PomBase single-locus phenotype annotations
Identifier: FYPO:0008421

Genes whose perturbation gives this phenotype (1):
- glo1 (glyoxalase I glo1): glo1delta (deletion, Enzyme assay data) PMID:15042280
